# Transient hyperphenylalaninemia

Organism: Homo sapiens
Source: DisGeNET, all sources
Class: Disease or Syndrome

Score 0.1 to 0.3 (3):
PCBD1, GCH1, SPR

Score below 0.1, mostly text-mined (3):
HADHA, PAH, PTS

UMLS: C0268464
